# glycolipid catabolic process

Organism: Homo sapiens
Source: miEAA, miRPathDB GO Biological process mature

microRNAs (1):
- hsa-miR-191-5p
